immunodeficiency 35
Homo sapiens, GenCC gene-disease validity submissions

Identifier: MONDO:0012682

Genes (1):
- TYK2 (tyrosine kinase 2): strong (autosomal recessive, Labcorp Genetics (formerly Invitae)) PMID:11070173 PMID:11070174; supportive (autosomal recessive, Orphanet) PMID:17088085 PMID:17521577; strong (autosomal recessive, PanelApp Australia) PMID:17088085 PMID:17521577
